lamotrigine BOSS
Homo sapiens, Enrichr library DSigDB

Set type: genes related to a drug: targets, kinase assay hits, perturbation signatures and literature links
Resource: http://tanlab.ucdenver.edu/DSigDB/DSigDBv1.0/

Genes (22):
CYP2C9 DDR2 UGT2B7 AQP4 SLC6A3 SLC25A20 INS CYP2D6 CYP2C8 NACC1 CYP3A4 CYP1A2 TNFRSF14 POMC MTR BDNF-AS CDT1 CYP2C19 CYREN GYPE CYGB BBS9
